Disease: kuru
Species: Rattus norvegicus
Database: Alliance of Genome Resources disease annotations
Description: A prion disease found exclusively among the Fore linguistic group natives of the highlands of NEW GUINEA. The illness is primarily restricted to adult females and children of both sexes. It is marked by the subacute onset of tremor and ataxia followed by motor weakness and incontinence. Death occurs within 3-6 months of disease onset. The condition is associated with ritual cannibalism, and has become rare since this practice has been discontinued. Pathologic features include a noninflammatory loss of neurons that is most prominent in the cerebellum, glial proliferation, and amyloid plaques. (From Adams et al., Principles of Neurology, 6th ed, p773)
Identifier: DOID:648
Synonyms: kuru encephalopathy
Parent terms: is a prion disease
Evidence codes: IEA electronic annotation

Associated genes (1):
- Prnp (prion protein): implicated via orthology, IEA based on PRNP (Hsa)
